Organism: Homo sapiens
Source: DisGeNET, all sources
Class: Congenital Abnormality

Score 0.1 to 0.3 (10):
- KERA (keratocan)
- ELN (elastin)
- GTF2I (general transcription factor IIi)
- LIMK1 (LIM domain kinase 1)
- MARK3 (microtubule affinity regulating kinase 3)
- RFC2 (replication factor C subunit 2)
- CLIP2 (CAP-Gly domain containing linker protein 2)
- BAZ1B (bromodomain adjacent to zinc finger domain 1B)
- GTF2IRD1 (GTF2I repeat domain containing 1)
- TBL2 (transducin beta like 2)

Score below 0.1, mostly text-mined (12):
PPP3CB, PPP3R1, CNA1, DCN, EPYC, FBN1, FOXC1, LUM, PITX2, TGFB2, ADAMTS2, SLC7A3

Disease: Cornea plana
UMLS: C0344529
